Kinase: BRAF (B-Raf proto-oncogene, serine/threonine kinase)
Organism: Homo sapiens
Source: KEA3, PTMsigDB library
Content: substrates from PTMsigDB

Substrates (8):
BAD, BRAF, EEF1A1, EEF1A2, MAP2K1, MAP2K2, SLC9A1, TTK
